cell migration involved in heart development
Homo sapiens, Harmonizome dataset GO Biological Process Annotations 2015

The orderly movement of a cell from one site to another that will contribute to the progression of the heart over time, from its initial formation, to the mature organ. (Gene Ontology, GO_0060973)

Link: http://amigo.geneontology.org/amigo/term/GO:0060973
Set type: biological process

Genes (9):
ENG, HAND2, MESP1, NOTCH1, PDGFRB, PITX2, SNAI2, TBX5, TWIST1
